Relations of Homo sapiens SLC4A4 in curated interaction databases, through Pathway Commons

SLC4A4 interacts with ATP2A2 (IntAct/BioGRID) [PMID 30021884]; CA2 (HPRD) [PMID 12411514]; CA4 (IntAct/HPRD) [PMID 14567693, 15563508]; KRAS (BioGRID) [PMID 34079125]; KRT17 (BioGRID) [PMID 29859926]; MAPT (IntAct) [PMID 35063084]; PRKAA1 (BioGRID) [PMID 36736316]; PRKAA2 (BioGRID) [PMID 36736316]; PRKACA (HPRD) [PMID 11744745]; PRKN (BioGRID) [PMID 35256949]; PRNP (IntAct/BioGRID) [PMID 29791485]; SCRIB (IntAct) [PMID 24550280]; SLC4A7 (HPRD) [PMID 10600945]; SREBF2 (IntAct/BioGRID) [PMID 20936779]; TRIM67 (BioGRID) [PMID 36215168].